Organism: Homo sapiens
Source: miEAA, GO Annotations indirect mature

microRNAs (134):
- hsa-let-7b-5p
- hsa-miR-100-5p
- hsa-miR-103a-3p
- hsa-miR-106a-5p
- hsa-miR-106b-5p
- hsa-miR-1253
- hsa-miR-1257
- hsa-miR-1271-3p
- hsa-miR-1275
- hsa-miR-128-3p
- hsa-miR-1296-3p
- hsa-miR-1304-3p
- hsa-miR-1307-3p
- hsa-miR-1343-3p
- hsa-miR-149-5p
- hsa-miR-151a-5p
- hsa-miR-151b
- hsa-miR-155-5p
- hsa-miR-17-5p
- hsa-miR-194-5p
- hsa-miR-19a-3p
- hsa-miR-19b-3p
- hsa-miR-200b-3p
- hsa-miR-200c-3p
- hsa-miR-203a-3p
- hsa-miR-20a-5p
- hsa-miR-20b-5p
- hsa-miR-216a-3p
- hsa-miR-221-5p
- hsa-miR-2276-3p
- hsa-miR-24-3p
- hsa-miR-26b-5p
- hsa-miR-27a-3p
- hsa-miR-27b-3p
- hsa-miR-301b-3p
- hsa-miR-30a-3p
- hsa-miR-30d-3p
- hsa-miR-30e-3p
- hsa-miR-3116
- hsa-miR-3148
- hsa-miR-3194-3p
- hsa-miR-320a-3p
- hsa-miR-3609
- hsa-miR-3611
- hsa-miR-3614-5p
- hsa-miR-3681-3p
- hsa-miR-4257
- hsa-miR-4284
- hsa-miR-429
- hsa-miR-4294
- hsa-miR-4438
- hsa-miR-4447
- hsa-miR-4464
- hsa-miR-4472
- hsa-miR-4525
- hsa-miR-4534
- hsa-miR-4635
- hsa-miR-4638-5p
- hsa-miR-4639-3p
- hsa-miR-4665-5p
- hsa-miR-4668-5p
- hsa-miR-4671-5p
- hsa-miR-4686
- hsa-miR-4720-3p
- hsa-miR-4723-5p
- hsa-miR-4727-3p
- hsa-miR-4731-3p
- hsa-miR-4748
- hsa-miR-4794
- hsa-miR-4796-3p
- hsa-miR-4801
- hsa-miR-4804-3p
- hsa-miR-5001-3p
- hsa-miR-500a-5p
- hsa-miR-501-5p
- hsa-miR-5010-5p
- hsa-miR-513b-5p
- hsa-miR-519a-3p
- hsa-miR-519b-3p
- hsa-miR-519c-3p
- hsa-miR-519d-3p
- hsa-miR-526b-3p
- hsa-miR-526b-5p
- hsa-miR-548ah-5p
- hsa-miR-548ao-5p
- hsa-miR-548ax
- hsa-miR-548p
- hsa-miR-550a-3-5p
- hsa-miR-550a-5p
- hsa-miR-5693
- hsa-miR-5698
- hsa-miR-578
- hsa-miR-580-3p
- hsa-miR-6080
- hsa-miR-6134
- hsa-miR-622
- hsa-miR-624-3p
- hsa-miR-625-5p
- hsa-miR-6499-3p
- hsa-miR-6500-3p
- hsa-miR-660-3p
- hsa-miR-661
- hsa-miR-664a-5p
- hsa-miR-671-5p
- hsa-miR-6722-5p
- hsa-miR-6741-3p
- hsa-miR-6742-3p
- hsa-miR-6770-5p
- hsa-miR-6778-3p
- hsa-miR-6783-3p
- hsa-miR-6791-3p
- hsa-miR-6794-3p
- hsa-miR-6796-3p
- hsa-miR-6807-5p
- hsa-miR-6815-5p
- hsa-miR-6829-3p
- hsa-miR-6836-3p
- hsa-miR-6837-3p
- hsa-miR-6852-5p
- hsa-miR-6865-5p
- hsa-miR-6870-5p
- hsa-miR-6890-3p
- hsa-miR-7111-5p
- hsa-miR-7151-3p
- hsa-miR-7158-5p
- hsa-miR-7160-5p
- hsa-miR-7162-3p
- hsa-miR-758-3p
- hsa-miR-8073
- hsa-miR-8082
- hsa-miR-93-3p
- hsa-miR-93-5p
- hsa-miR-939-3p
- hsa-miR-98-5p

microRNA set: mitochondrial proton-transporting ATP synthase complex assembly (GO:0033615)
